Organism: Mus musculus
Source: CellMarker 2.0
Tissue: Lymph node
Condition: normal

Marker genes (3):
- Ptprc (protein tyrosine phosphatase receptor type C): reported as B220; experiment (PMID 33843587)
- Itgam (integrin alpha M): experiment (PMID 33843587)
- Itgax (integrin alpha X): experiment (PMID 33843587)

Cell type: Lymphocyte, Lymph node
Cell Ontology: CL:0000542
Papers: Molecular tracking devices quantify antigen distribution and archiving in the murine lymph node. eLife 2021 (PMID 33843587)
